# MP_SITUS_INVERSUS_TOTALIS

Organism: Mus musculus
Source: MSigDB 2026.2.Mm, Mammalian Phenotype Ontology

the complete right to left reversal (transposition) of the thoracic and abdominal organs, including the heart (dextrocardia)

Members (24):
Ap1b1, Bicc1, Ccdc39, Cfap45, Cfap53, Ciroz, Daw1, Dctn5, Dnaaf2, Dnaaf3, Dnaaf4, Dnah11, Dnah5, Dnai1, Dnai2, Drc1, Enkur, Foxj1, Lrrc56, Nek8, Odad2, Odad3, Pierce1, Pskh1

Exact source: MP:0011252
